Organism: Rattus norvegicus
Source: Reactome, Enrichment Map gene sets
Note: members projected from human orthologs

Genes (36):
Ctbp1, Ctbp2, Dnttip1, Eed, ENSRNOG00000062927, ENSRNOG00000066901, Ezh2, H2ab2, H2ac10, H2ac18, H2ac4, H2aj, H2ax, H2az2, H2bc1, H2bc12, H2bc27, H3c15, H3f3b, H4c1, Hdac1, Hdac2, Hist1h2bc, Hist1h2bo, Hist1h2bq,
Kdm1a, Kmt5a, Mphosph8, Rbbp7, Sirt1, Smarca4, Suz12, Tle1, Twist1, Zeb1, Zmym2

Pathway: Regulation of CDH1 Gene Transcription
Identifier: 10187133
